# SP100 (SP100 nuclear body protein)

Organism: Homo sapiens
Source: ChEA3, Enrichr query co-occurrence library
Content: the 300 genes that most often appear with the factor in gene lists submitted for enrichment analysis

Co-occurring genes (297):
SP110, STAT1, IFIT3, IFIH1, PARP14, IFI44, IFIT1, XAF1, SAMD9L, IFIT2, ISG15, IRF7, DDX60, RIGI, GBP2, MX1, PARP9, OAS2, OAS3, RTP4, CXCL10, RSAD2, SLFN5, GBP3, BST2,
USP18, DTX3L, SEC14L2, OASL, IRF1, PSMB9, IFI35, HERC6, PSMB8, IFITM3, CMPK2, EPSTI1, MX2, PARP12, IRF9, LGALS3BP, UBE2L6, B2M, TNFSF10, STAT2, UBA7, GBP4, IFITM1, NCOA3, NMI,
SAMHD1, RNF213, DHX58, CD44, CASP4, EIF2AK2, ISG20, NLRC5, PLSCR1, LGALS9, AURKB, PML, TRIM21, CASP1, HELZ2, IFI16, ICAM1, IFI44L, ZBP1, CTSS, ZC3HAV1, CD274, GBP1, BIRC3, CD74,
IFI27, PTPRC, SAMD9, THBS1, CCL2, ZNFX1, SP140, OAS1, APOL6, TNFAIP3, LY6E, GBP5, CCL5, MT2A, DDR2, SEC14L3, POLR1G, CTSC, FYB1, AHNAK, IFI6, SRGN, ANXA1, CFH, SERPINB8,
TRIM22, TDRD7, MLKL, FN1, LYN, EGR1, TLR3, TGM2, MYOF, TXNIP, ADAR, CFLAR, TRIM25, TGFBI, DDX60L, LAPTM5, ARHGDIB, TGFBR2, NIBAN1, SLC15A3, CDKN1A, IRF8, ATF3, VIM, IFITM2,
HOOK2, PXDN, TAPBP, LGALS3, EFNA2, NFKBIA, ITGB2, EMP1, RAC2, BHLHE40, CD68, C3, TMEM140, ANXA2, TENT5A, TOX4, DRAM1, PIK3AP1, PLAUR, DOCK10, PLEK, RUNX1, DAB2, SHISA5, LAP3,
FOS, DLEC1, PARP10, ETS1, ADGRE5, SOCS3, NAMPT, THEMIS2, SLC38A1, STING1, INPP5D, UNC93B1, GPNMB, JUNB, PTGS2, RASGRP3, IFIT5, MVP, HERC5, TRIM14, FASN, WARS1, CYBB, STAT3, CXCR4,
ITGA4, KLF6, PMAIP1, TRAF3, NUPR1, IL7R, IL15RA, MAP3K8, TINAGL1, TNFAIP2, FGL2, TNC, GADD45B, ABCA1, SELL, CD47, KLF4, LGALS13, CTSB, CD53, PSMB10, FXYD5, NFKBIZ, LMNA, GSN,
SPATS2L, ZFP36L1, FOSL2, IL15, CSF1, EMP3, NDRG1, NCF2, NT5E, IKZF1, LAMP3, IL1R1, NPPC, LCP2, C3AR1, HOOK3, GRN, LGALS1, CAV1, SGK1, BCL3, TNFRSF1B, CFB, SQOR, NCOA7,
SOCS1, JUN, ZFP36, CAPG, PHF11, JAK2, IL6ST, OPTN, SERPINE1, FLNB, PLAU, HCLS1, DNPEP, SERPING1, STOM, AXL, CXCL16, PLPPR3, CASP8, CTDSP2, SERPINB9, LRIG1, MARCKS, IL1B, TLR2,
ALOX5AP, LSP1, PKN1, HCK, S100A11, ARID5B, OSMR, CD55, PRKCSH, SOD2, S100A6, HMOX1, FCER1G, CD48, RGS1, MYD88, PFKFB3, CEBPB, MGLL, TNFSF13B, MSN, SMIM29, CD38, IQGAP1, ITGAL,
PRNP, ERAP1, MBNL1, IGFBP7, PLXNC1, BCL6, ITM2C, AIM2, PDE4B, MYH9, S100A10, MR1, NFKB1, FLI1, DOCK2, ITGA6, BATF2, TIMP1, CD52, SLAMF7, DDIT4, SELPLG
